Set: Steel syndrome ORPHA:438117
Species: Homo sapiens
Database: Enrichr library Orphanet Augmented 2021
Set type: genes associated with a disease
Resource: http://www.orphadata.org/

Genes (101):
PTPRG, COL5A1, DAB2IP, MPDZ, FZD4, BCAR1, KIRREL1, TNS2, GPC1, COL12A1, RND3, NR2F2, FAT1, PTPN21, FKBP10, PLOD2, UACA, LIFR, ARHGEF17, NAV2, LRP4, YAP1, FIGN, MAGI1, CCN2,
LAMC1, PPFIBP1, CD276, FBLN1, SH3D19, TEAD3, WWTR1, LRIG3, GJA1, ERRFI1, BGN, FKBP9, FBLIM1, RHBDF1, OBSL1, APBB2, PARVA, EGFR, ADGRL2, ANGPTL2, DENND2B, FERMT2, ADCY6, NUAK1, HSPG2,
GLI2, FN1, DST, CALD1, PHLDB1, NXN, COL5A2, DZIP1, SMARCA1, SCARA3, PLXNB1, MYO10, SYDE1, RAI14, MYO1B, CAVIN1, ENAH, COL4A1, RBFOX2, CAP2, COL4A2, AMOTL2, ALDH7A1, MCAM, PTPN14,
TANC1, PLS3, FARP1, KIAA1217, PTPRF, COL6A1, ADGRA3, LAMB1, SNAI2, SPRY4, COL16A1, GNG12, COL1A1, NES, TJP1, TEAD1, ANTXR1, CSPG4, TACC2, DOCK6, MID1, MMP2, DOCK1, COL27A1, CHST3,
CCN1
